Structure: upper jaw molar dental lamina
Species: Mus musculus
Database: Alliance of Genome Resources curated wild-type expression
Identifier: EMAPA:18301
Parent terms: is a upper jaw tooth dental lamina; is a molar dental lamina; part of upper jaw molar epithelium
Aspect: anatomical structure

Genes expressed here (2):
- Gas1 (growth arrest specific 1): (TS23, RNA in situ) PMID:34796774
- Dusp6 (dual specificity phosphatase 6): (TS22, RNA in situ) PMID:11960712
